Organism: Xenopus tropicalis
Source: Alliance of Genome Resources disease annotations
Evidence codes: IEA electronic annotation

Associated genes (4):
- nlrp12 (NACHT, LRR and PYD domains-containing protein 12): implicated via orthology, IEA based on NLRP3 (Hsa)
- LOC100491706 (NACHT, LRR and PYD domains-containing protein 14): implicated via orthology, IEA based on NLRP3 (Hsa)
- nlrp3l (NACHT, LRR and PYD domains-containing protein 3 like): implicated via orthology, IEA based on NLRP3 (Hsa)
- LOC108644478 (NACHT, LRR and PYD domains-containing protein 14): implicated via orthology, IEA based on NLRP3 (Hsa)

Disease: autosomal dominant nonsyndromic deafness 34
An autosomal dominant nonsyndromic deafness that has material basis in heterozygous mutation in the NLRP3 gene on chromosome 1q44.
Identifier: DOID:0080270
Synonyms: autosomal dominant deafness 34 with or without inflammation; DFNA34
Parent terms: is a autosomal dominant nonsyndromic deafness
